Relations of Homo sapiens KCNB2 in curated interaction databases, through Pathway Commons

KCNB2 interacts with AFDN (BioGRID) [PMID 34079125]; AMIGO1 (BioGRID) [PMID 34137443]; AMIGO2 (BioGRID) [PMID 34137443]; AMIGO3 (BioGRID) [PMID 34137443]; ANPEP (BioGRID) [PMID 34709727]; B3GAT1 (BioGRID) [PMID 34079125]; BCAP31 (BioGRID) [PMID 34079125]; BET1 (IntAct/BioGRID) [PMID 29568061]; CACNA1C (BioGRID) [PMID 31663850]; CACNA1D (BioGRID) [PMID 31663850]; CXADR (BioGRID) [PMID 34079125]; DDX39A (BioGRID) [PMID 32393512]; DERL1 (BioGRID) [PMID 34079125]; DIRAS3 (BioGRID) [PMID 34079125]; EMD (BioGRID) [PMID 34079125]; EPB41L4A (BioGRID) [PMID 34079125]; ERGIC2 (BioGRID) [PMID 34079125]; FLOT1 (BioGRID) [PMID 34079125]; GJA1 (BioGRID) [PMID 34079125]; GJD3 (BioGRID) [PMID 34079125]; GRB2 (IntAct) [PMID 17474147]; KCNB1 (BioGRID) [PMID 19074135]; KCNF1 (BioGRID) [PMID 33961781]; KCNG1 (BioGRID) [PMID 33961781]; KCNG3 (BioGRID) [PMID 19074135].
KCNB2 interacts with KCNG4 (BioGRID) [PMID 19074135, 33961781]; KCNS3 (IntAct/BioGRID) [PMID 28514442, 33961781]; KCNV1 (BioGRID/HPRD) [PMID 8670833]; KRAS (BioGRID) [PMID 34079125]; LAMP1 (IntAct/BioGRID) [PMID 29568061, 34079125]; LAMP2 (BioGRID) [PMID 34079125]; LAMP3 (BioGRID) [PMID 34079125]; LMAN1 (BioGRID) [PMID 34079125]; LYN (BioGRID) [PMID 34079125]; NUP155 (BioGRID) [PMID 34079125]; OCLN (BioGRID) [PMID 34079125]; PTPRA (BioGRID) [PMID 32062451]; RAB11A (BioGRID) [PMID 34079125]; RAB2A (BioGRID) [PMID 34079125]; RHOH (BioGRID) [PMID 31871319]; RHOQ (BioGRID) [PMID 31871319]; RND1 (BioGRID) [PMID 31871319]; RND2 (BioGRID) [PMID 31871319]; RND3 (BioGRID) [PMID 31871319]; RNF43 (BioGRID) [PMID 34702444]; RPN1 (BioGRID) [PMID 34079125]; RPN2 (BioGRID) [PMID 34079125]; SCRIB (IntAct) [PMID 24550280]; SEC62 (BioGRID) [PMID 34079125]; STX7 (BioGRID) [PMID 34079125].
KCNB2 interacts with TGOLN2 (IntAct/BioGRID) [PMID 29568061]; TMT1A (BioGRID) [PMID 34079125]; ZFPL1 (BioGRID) [PMID 34079125].